Gene set: ZNF484 human tf ARCHS4 coexpression
Species: Homo sapiens
Database: Enrichr library ARCHS4 TFs Coexp
Set type: genes whose expression correlates most with the named gene across public RNA-seq samples
Resource: http://amp.pharm.mssm.edu/archs4

Genes (299):
RP11-307P22.1, LRRC7, ITGB1BP1, KLHL32, PAK3, RP11-347H15.3, BNIP3P18, RS1, UNC79, XKR4, AC011933.2, KIAA0586, ATP6V0E2, RDM1, EXOC4, THSD7A, ENTREP2, HDAC1P2, NDUFB10P2, FSIP2, STRADA, HNRNPDL, C3orf49, VWA8, OSBPL6,
RP11-467J12.2, GPC6, RP11-777B9.4, PBRM1, NBPF19, RPL23AP94, RP11-492D6.3, NKPD1, PNPLA5, SLC37A3, ZNF610, GOLGA2P9, C2CD5, MLH3, C12orf60, AL023806.1, AC007347.1, TBC1D31, IZUMO2, PRIM2, REDIC1, EP300, CORO2B, BNIP3P13, CHST12,
AC008914.1, KLHL8, MGAM, CTD-2349B8.1, AP002962.1, AL138479.3, LRRC1, R3HDML, ALKBH8, NRDE2, RBM17P3, TM2D1, PRR3, BAG5, C19orf44, RP5-1059H15.1, DOK6, DAB1, CTD-2561J22.3, PRKXP1, WDR27, STRBP, SMARCA2, NXNL2, ANKRD50,
DIS3L2, SLC8A1, CLCN3P1, PLGLB1, DMRT2, TCHP, NPB, RHCE, PPP1R13B, COX15, KRT17P7, P4HA3, RPL5P8, HELZ, BNIP3P42, FSD1, CH17-472G23.2, SETP10, MDS2, PAK1IP1, SHOC1, AC105399.2, SHISA7, DNM1L, EPB41L3,
LAMTOR3P2, PPP1R1C, ZC3HAV1L, POU5F2, TLL2, GPR155, KATNAL2, RP11-798G7.4, MRPL37P1, HTR3B, RELCH, RP11-280O24.3, SERPINI1, RALGAPA1P1, ATCAY, TM2D3, CLK4, ACSF3, RPS20P5, LRCH3, KRT17P5, PPIAL4E, ACSM6, CTD-2026D20.3, N4BP1,
FLVCR1, ACSBG2, NEXMIF, ADTRP, BNIP3P10, CHKA, FLRT3, RP11-885L14.1, ZNF550, RASAL2, SPATA21, KCNQ5, IQCK, ZBTB17, NAALADL2, TTC39C, RP11-138C24.2, SUGT1, IZUMO1, AC243756.1, ZNF415, CPLANE1, RYBP, MTATP6P27, CHEK1,
MARK3, FAXC, LRCH1, ZNF684, IPPK, INSL4, AOC4P, PNLIPP1, ZBTB21, EXD2, ZNF181, ZNF138, MBOAT2, GPATCH8, LRRTM4, ADGRB3, PRICKLE3, CNTNAP3B, PIK3C3, RUNX1T1, MARF1, KATNBL1P3, NOL4L, XKR9, RP11-119H12.1,
SLC25A21, CTD-3105H18.18, AC007906.1, DAPK1, CEP85L, AC083899.3, POLR2J3, ZNF277, PEX3, RP13-198D9.4, ASRGL1, TUBB2BP1, RGL3, UBE3A, RP11-730A19.5, RP11-456J20.1, PAX4, NFIB, ANKRD26, RAB4B-EGLN2, ARMC8, SYT14, SLC9B2, MIDEAS, ANAPC7,
AC008686.1, THAP12P9, ATXN7L1, ZNF398, MTCYBP19, ZNF670, STX12, RP11-995C19.2, ACVR2A, CAGE1, GADL1, DSCAM, ZNF519, PABPC1P11, NECTIN4-AS1, TMEM164, ZNF736P9Y, DARS2, GLIPR1L2, RSKR, CNGB1, CBX3P2, ZNF548, ANKRD20A5P, RP11-43D4.2,
RP1-7G5.5, CLEC17A, CNTNAP3, REST, DYNC2LI1, SAMD7, SPAAR, DCC, RP11-409K15.1, B4GALNT1, SPATA1, TEX11, ZDHHC21, RP11-460E7.8, RBM39, PRDM2, RALYL, BCL11A, SPAG9, ZDHHC15, ST8SIA6, FLRT2, DMBT1L1, LDHAL6CP, ZNF962P,
NBPF3, GRIA1, RPL12P24, B3GALNT2, TMEM74, EGFEM1P, CTD-2266L18.1, CRELD1, RP13-638C3.6, FMR1, RP11-746M1.2, METTL25, RP11-383G6.4, RP11-490K7.4, GDAP1, UBAP1L, HMGB1P17, NIM1K, OVCH1, SNAP91, DYNAP, EXOSC3, HNRNPA0, COG4, RP11-597G23.1,
SCAMP3, CTSLP2, ARPP21, WFDC8, IBA57, KRABD3, PIWIL3, ANKLE1, CCDC88A, LINC00680, SLCO3A1, CCDC144NL, NAPG, HLA-L, GMPS, BRWD1, RP11-510I21.1, ANKRD36, ADAMTS3, CBR4, HSPBAP1, IGSF1, ACMSD, NDST3
